Compound: ML089
Species: Homo sapiens
Database: Probes & Drugs

Targets (5):
- PHOSPHO1 (phosphoethanolamine/phosphocholine phosphatase 1): biochemical pActivity 6.1
- MPI (mannose phosphate isomerase): biochemical pActivity 5.9
- APOBEC3G (apolipoprotein B mRNA editing enzyme catalytic subunit 3G): biochemical pActivity 5.05
- PMM2 (phosphomannomutase 2): biochemical pActivity 4.05
- TB10.70.5800: biochemical pActivity 5.99
